increased brain cholesterol level
Mus musculus, Mouse Genome Informatics, Mammalian Phenotype annotations of single-gene genotypes

greater than normal amount in the brain of the principal sterol of vertebrates and the precursor of many steroids, including bile acids and steroid hormones; it is a component of the plasma membrane lipid bilayer and of plasma lipoproteins and can be found in all animal tissues

Identifier: MP:0010162
Parent terms: is a increased cholesterol level; is a increased brain sterol level; is a abnormal brain cholesterol level

Genes whose perturbation gives this phenotype (3):
- Fuca1 (fucosidase, alpha-L- 1, tissue): Fuca1<tm1Tlub>/Fuca1<tm1Tlub> PMID:27491075
- Mecp2 (methyl CpG binding protein 2): Mecp2<tm1.1Bird>/Y PMID:23892605; Mecp2<tm1.1Jae>/Y PMID:23892605
- Npc1 (NPC intracellular cholesterol transporter 1): Npc1<m1N>/Npc1<m1N> PMID:11138930; Npc1<nmf164>/Npc1<nmf164> PMID:22048958; Npc1<m1N>/Npc1<m1N> PMID:20007718; 4 more
